Relations of Homo sapiens COL17A1 in MSigDB transcription factor motif sets, through Pathway Commons

COL17A1 has its expression controlled by GATA1; HOXA4; LEF1; PAX4.